Organism: Candida parapsilosis CDC317
Source: Gene Ontology annotations
Aspect: molecular function
Evidence codes: IEA electronic annotation

Genes annotated directly: enables, IEA (8):
CAS1, CPAR2_200750, FPG1, RAD32, CPAR2_501470, RAD10, CPAR2_403620, OGG1

Further genes annotated to more specific terms (2):
CPAR2_406980, CPAR2_802060

GO term: damaged DNA binding
Binding to damaged DNA.
Identifier: GO:0003684
Parent terms: is a DNA binding
Child terms with annotated genes: alkylated DNA binding (2); single-strand break-containing DNA binding (1)
